Organism: Homo sapiens
Source: Harmonizome dataset HMDB Metabolites of Enzymes
Set type: metabolite
Association: protein-metabolite associations by manual literature curation
Measurement: association by literature curation

Genes (34):
- PNPLA3 (patatin like domain 3, 1-acylglycerol-3-phosphate O-acyltransferase)
- SLC27A1 (solute carrier family 27 member 1)
- CPT1A (carnitine palmitoyltransferase 1A)
- CES1 (carboxylesterase 1)
- PNLIPRP1 (pancreatic lipase related protein 1)
- LIPA (lipase A, lysosomal acid type)
- APOE (apolipoprotein E)
- DGAT1 (diacylglycerol O-acyltransferase 1)
- PNLIP (pancreatic lipase)
- APOA1 (apolipoprotein A1)
- MOGAT1 (monoacylglycerol O-acyltransferase 1)
- MOGAT2 (monoacylglycerol O-acyltransferase 2)
- APOA5 (apolipoprotein A5)
- LIPC (lipase C, hepatic type)
- APOA4 (apolipoprotein A4)
- MTTP (microsomal triglyceride transfer protein)
- PNPLA4 (patatin like domain 4, phospholipase and triacylglycerol lipase)
- LIPF (lipase F, gastric type)
- PNLIPRP2 (pancreatic lipase related protein 2 (gene/pseudogene))
- CPT1B (carnitine palmitoyltransferase 1B)
- CETP (cholesteryl ester transfer protein)
- APOC3 (apolipoprotein C3)
- APOB (apolipoprotein B)
- CD36 (CD36 molecule (CD36 blood group))
- MOGAT3 (monoacylglycerol O-acyltransferase 3)
- CEL (carboxyl ester lipase)
- LIPE (lipase E, hormone sensitive type)
- LPL (lipoprotein lipase)
- PLB1 (phospholipase B1)
- MGLL (monoglyceride lipase)
- P4HB (prolyl 4-hydroxylase subunit beta)
- LIPG (lipase G, endothelial type)
- DGAT2 (diacylglycerol O-acyltransferase 2)
- CPT2 (carnitine palmitoyltransferase 2)

Gene set: TG(22:5(4Z,7Z,10Z,13Z,16Z)/14:0/20:5(5Z,8Z,11Z,14Z,17Z))
Link: http://www.hmdb.ca/metabolites/HMDB54913
